Organism: Homo sapiens
Source: Enrichr library Rare Diseases AutoRIF Gene Lists
Set type: genes associated with a disease
Resource: https://amp.pharm.mssm.edu/geneshot/

Genes (132):
ACD AICDA ALK APC ARC ATM ATR BAD BCR CARD11 CASP3 CBL CCL18 CCNE2 CD14 CD19 CD2 CD22 CD27 CD274 CD28 CD34 CD38 CD4 CD40
CD44 CD5 CD68 CD7 CD70 CD79A CDC37 CDH9 CDK2 CORO1A CPE CPTP CR1 CR2 CTCF CTLA4 CTPS1 CXCL1 CXCR3 CXCR5 DDX3X EBI3 EDAR EFS EMB
ENPP3 FAS FASLG FCGR3A FOXP3 GAN GATA2 GBP1 GBP5 GDA GZMB HLA-A HP HSPA8 ICAM1 IDE IFNG IFNGR1 IKBKB IKBKG IL10 IL12A IL13 IL17A IL17C
IL2 IL6 INHBA ITK JAK1 JAK2 JAK3 LCK LRBA LTK MAGT1 MCM4 MICB MKI67 MLANA MSC MTOR MYC NODAL NOG NRM OSCAR PAH PARP1 PCNA
PDCD1 PDCD4 PDGFB PIK3CD PIK3R1 PIP POR PRF1 RAN RELA RIPK2 SCT SH2D1A SRC SRL STAT3 STK4 STXBP2 SYK TF TGFB1 TIA1 TLR3 TNF TNFAIP6
TNFRSF10D TP53 TRAF1 UNC13D VEGFA VIP XG

Gene set: Chronic active Epstein-Barr virus infection
